Organism: Arabidopsis thaliana
Source: Gene Ontology annotations
Aspect: molecular function
Evidence codes: IMP mutant phenotype

Genes annotated directly (1):
- GLYR1 (glyoxylate reductase 1): enables, IMP PMID:12882961

GO term: 3-hydroxybutyrate dehydrogenase activity
Catalysis of the reaction: (R)-3-hydroxybutanoate + NAD+ = acetoacetate + H+ + NADH.
Identifier: GO:0003858
Parent terms: is a oxidoreductase activity, acting on the CH-OH group of donors, NAD or NADP as acceptor
